Set: cd86
Species: Homo sapiens
Database: Harmonizome dataset GeneRIF Biological Term Annotations
Description: CD86 molecule. This gene encodes a type I membrane protein that is a member of the immunoglobulin superfamily. This protein is expressed by antigen-presenting cells, and it is the ligand for two proteins at the cell surface of T cells, CD28 antigen and cytotoxic T-lymphocyte-associated protein 4. Binding of this protein with CD28 antigen is a costimulatory signal for activation of the T-cell. Binding of this protein with cytotoxic T-lymphocyte-associated protein 4 negatively regulates T-cell activation and diminishes the immune response. Alternative splicing results in several transcript variants encoding different isoforms.[provided by RefSeq, May 2011] (NCBI Entrez Gene Database, 942)
Set type: biological term
Association: gene-biological term associations from literature-supported statements describing functions of genes
Measurement: association by literature curation

Genes (37):
CAV1, CCR7, CD1A, CD28, CD40, CD40LG, CD70, CD80, CD83, CD86, CLEC7A, CTLA4, CXCL8, DPP4, FAS, FLG, FN1, HLA-DRA, ICOS, IFNG, IL12A, IL12B, IL2, IL3RA, IL4,
IL6, IRAK1, ITGAX, NOD2, PRKCD, TLR3, TLR4, TNF, TNFRSF9, TNFSF14, TOLLIP, ZFP36
